Organism: Rattus norvegicus
Source: Gene Ontology annotations
Aspect: molecular function
Further genes annotated only to more specific terms: 416
Evidence codes: IBA biological aspect of ancestor; IDA direct assay; IEA electronic annotation; ISO sequence orthology; ISS sequence or structural similarity; NAS non-traceable author statement; TAS traceable author statement

Genes annotated directly (34):
- Thop1 (thimet oligopeptidase 1): enables, IDA (has input UniProtKB:P01946-PRO_0000455938; part of peptide catabolic process) PMID:12500972; IDA PMID:8702598; IEA
- Lap3 (leucine aminopeptidase 3): enables, IBA; IEA
- Cma1 (chymase 1): enables, NAS PMID:8996238
- Mmp24 (matrix metallopeptidase 24): enables, TAS PMID:11264666
- Park7 (Parkinsonism associated deglycase): enables, ISS; ISO
- Fgl2 (fibrinogen-like 2): enables, TAS PMID:12593995
- Klk6 (kallikrein related-peptidase 6): enables, IDA PMID:11802715; IEA
- Mmp1 (matrix metallopeptidase 1): enables, IDA PMID:8531210; ISO
- Mmp2 (matrix metallopeptidase 2): enables, IDA PMID:20110414; IDA PMID:20518849; IDA PMID:8531210; IEA
- Nln (neurolysin): enables, IDA (has input UniProtKB:P01946-PRO_0000455938; part of peptide catabolic process) PMID:12500972; IEA; ISO
- Sec11a: enables, IEA; IBA
- Npepl1 (aminopeptidase-like 1): enables, IBA
- Pgpep1 (pyroglutamyl-peptidase I): enables, IDA PMID:14600395; IBA
- Ace (angiotensin I converting enzyme): enables, IDA (has input UniProtKB:P01946-PRO_0000455938; part of peptide catabolic process) PMID:12500972; IDA (has input UniProtKB:P01946-PRO_0000455938; positively regulates cannabinoid signaling pathway; part of peptide catabolic process) PMID:18077343; ISO
- Nrdc (nardilysin convertase): enables, IDA PMID:15809022
- Psen1 (presenilin 1): enables, IDA PMID:15456764
- Plau (plasminogen activator, urokinase): enables, IDA PMID:2509088
- Ncstn (nicastrin): enables, IDA PMID:12736250
- Capn3 (calpain 3): enables, IDA PMID:14506720; ISO
- Pdia3 (protein disulfide isomerase family A, member 3): enables, IDA PMID:1330685
- Senp17: enables, TAS PMID:15060002; TAS PMID:9756909
- Adamts13 (ADAM metallopeptidase with thrombospondin type 1 motif, 13): enables, IDA PMID:16689760
- Ide (insulin degrading enzyme): enables, TAS PMID:11809755
- Prepl (prolyl endopeptidase-like): enables, ISS; IBA; IEA; ISO
- Sec11c: enables, IEA; IBA
- Mmp9 (matrix metallopeptidase 9): enables, IDA PMID:20110414; IDA PMID:8531210; ISO
- Cirop (ciliated left-right organizer metallopeptidase): enables, IBA
- Ctsb (cathepsin B): enables, IDA PMID:7767785; ISO
- Bace1 (beta-secretase 1): enables, IDA PMID:10531052; IEA; ISO
- Masp2 (MBL associated serine protease 2): enables, IDA PMID:15060079; ISO
- Tpp1: enables, ISO; ISS PMID:14609438
- Adamts4 (ADAM metallopeptidase with thrombospondin type 1 motif, 4): enables, ISS; ISO
- Mmp3 (matrix metallopeptidase 3): enables, ISS; ISO
- Pgpep1l (pyroglutamyl-peptidase I-like): enables, IBA

Genes annotated directly: enables, IEA (115):
- Psmd14 (proteasome 26S subunit, non-ATPase 14)
- Prss41 (serine protease 41)
- Gzmbl1 (Granzyme B-like 1)
- AABR07002969.1
- Prss55 (serine protease 55)
- Prss56 (serine protease 56)
- F11 (coagulation factor XI)
- Cpa2 (carboxypeptidase A2)
- Klk1c4
- Brcc3dc (BRCA1/BRCA2-containing complex, subunit 3, domain containing)
- Prss44 (serine protease 44)
- Eif3f (eukaryotic translation initiation factor 3, subunit F)
- Tmprss6 (transmembrane serine protease 6)
- Klk9 (kallikrein related-peptidase 9)
- Cfb (complement factor B)
- Casp14 (caspase 14)
- Ihh (Indian hedgehog signaling molecule)
- Cpa4 (carboxypeptidase A4)
- Casp6 (caspase 6)
- Mcpt1l3 (mast cell protease 1-like 3)
- Gzmf (granzyme F)
- Gzmn (granzyme N)
- Eif3h (eukaryotic translation initiation factor 3, subunit H)
- Tmprss11e (transmembrane serine protease 11E)
- Desi1 (desumoylating isopeptidase 1)
- Desi2 (desumoylating isopeptidase 2)
- Prss51 (serine protease 51)
- LOC134482223 (mast cell protease 4-like)
- Try5 (trypsin 5)
- Gzmbl3 (Granzyme B-like 3)
- Prss22 (serine protease 22)
- Tmprss3 (transmembrane serine protease 3)
- Tmprss2 (transmembrane serine protease 2)
- Cops6 (COP9 signalosome subunit 6)
- LOC134482224 (granzyme-like protein 1)
- Prss33 (serine protease 33)
- Tmprss12 (transmembrane serine protease 12)
- Dhh (desert hedgehog signaling molecule)
- Tmprss11f (transmembrane serine protease 11F)
- Prss53 (serine protease 53)
- Prss21 (serine protease 21)
- LOC134481969 (granzyme-like protein 2)
- LOC102553861 (granzyme-like protein 1-like)
- Prss38 (serine protease 38)
- Klk14 (kallikrein related-peptidase 14)
- Gzmfl1 (Granzyme F like 1)
- Usp12l1
- Capn7 (calpain 7)
- Cela3b (chymotrypsin like elastase 3B)
- C2 (complement C2)
- Spcs2
- Vch (chymase)
- Prss52 (protease, serine 52)
- Prss3 (serine protease 3)
- Gzmc (granzyme C)
- Prss34 (protease, serine, 34)
- Tmprss11d (transmembrane serine protease 11D)
- Stambpl1 (STAM binding protein-like 1)
- Cops5 (COP9 signalosome subunit 5)
- Tmprss13 (transmembrane serine protease 13)
- LOC102554637 (anionic trypsin-2-like)
- Klk1 (kallikrein 1)
- Brcc3 (BRCA1/BRCA2-containing complex subunit 3)
- Tmprss11a (transmembrane serine protease 11A)
- Hgfac (HGF activator)
- Klk11 (kallikrein related-peptidase 11)
- Prss48 (serine protease 48)
- Mcpt9 (mast cell protease 9)
- Prss32 (protease, serine, 32)
- Prss42 (serine protease 42)
- Tmprss9l1 (transmembrane serine protease 9 like 1)
- Gzma (granzyme A)
- Mcpt3
- Pigk (phosphatidylinositol glycan anchor biosynthesis, class K)
- Klk4
- Mysm1 (myb-like, SWIRM and MPN domains 1)
- Psmd7 (proteasome 26S subunit, non-ATPase 7)
- Stambp (Stam binding protein)
- Tmprss15 (transmembrane serine protease 15)
- Tmprss11c (transmembrane protease, serine 11C)
- Cpa1 (carboxypeptidase A1)
- Mpnd (MPN domain containing)
- Lvrn (laeverin)
- Prpf8 (pre-mRNA processing factor 8)
- Prss59 (protease, serine 59)
- Try10 (trypsin 10)
- Amz1 (archaelysin family metallopeptidase 1)
- Prss29 (serine protease 29)
- Usp12
- LOC135146687 (mast cell protease 4-like)
- Adamts9 (ADAM metallopeptidase with thrombospondin type 1 motif, 9)
- Zmpste24 (zinc metallopeptidase STE24)
- Tmprss4 (transmembrane serine protease 4)
- Ovch2 (ovochymase 2)
- LOC134481973 (mast cell protease 1-like)
- Klk10 (kallikrein related-peptidase 10)
- Prtn3 (proteinase 3)
- Klk1c3
- LOC134482225 (granzyme C-like)
- C1r (complement C1r)
- Klk15
- St14 (ST14 transmembrane serine protease matriptase)
- Prss50 (serine protease 50)
- Klk1c6
- Capn15 (calpain 15)
- Prss2l1 (protease, serine, 2 like 1)
- Amz2 (archaelysin family metallopeptidase 2)
- Capn12 (calpain 12)
- Mcpt8l2 (mast cell protease 8-like 2)
- Klk13 (kallikrein related-peptidase 13)
- Adamts20 (ADAM metallopeptidase with thrombospondin type 1 motif, 20)
- Prss40 (protease, serine, 40)
- Ctrl (chymotrypsin-like)
- Tpsg1 (tryptase gamma 1)
- LOC134482226 (granzyme C-like)

Genes annotated directly: enables, ISO (37):
F2, Klk8, Ctrb1, Psmb11, F12, Erap1, Bace2, Immp2l, Mmp12, Pcsk5, Folh1, Hpn, Ctss, Ctsg, Ctsk, Atg4b, F9, Mmp7, Habp2, Ppp2r5c, Ltf, Usp1, Furin, Adamts3, Ctsd,
Hm13, Uchl3, Ctse, Adamts14, Masp1, Cpa3, Capn1, Prss12, Mmp13, Mmp8, Casp1, Ctrc

Genes annotated directly: enables, IEA; ISO (38):
- Acr (acrosin)
- Adamts2 (ADAM metallopeptidase with thrombospondin type 1 motif, 2)
- Adamts5 (ADAM metallopeptidase with thrombospondin type 1 motif, 5)
- Astl (astacin like metalloendopeptidase)
- Blmh (bleomycin hydrolase)
- Bmp1 (bone morphogenetic protein 1)
- Capn2 (calpain 2)
- Casp3 (caspase 3)
- Casp7 (caspase 7)
- Casp8 (caspase 8)
- Casp9 (caspase 9)
- Cndp2 (carnosine dipeptidase 2)
- Cpa5 (carboxypeptidase A5)
- Ctsh (cathepsin H)
- Dpep3 (dipeptidase 3)
- Elane (elastase, neutrophil expressed)
- Enpep (glutamyl aminopeptidase)
- Espl1 (extra spindle pole bodies like 1, separase)
- Fap (fibroblast activation protein, alpha)
- Htra2
- Klk12 (kallikrein related-peptidase 12)
- Klk5 (kallikrein related-peptidase 5)
- Klk7
- Lgmn (legumain)
- Malt1 (MALT1 paracaspase)
- Mme (membrane metallo-endopeptidase)
- Naalad2 (N-acetylated alpha-linked acidic dipeptidase 2)
- Napsa
- Pcsk7 (proprotein convertase subtilisin/kexin type 7)
- Prep (prolyl endopeptidase)
- Proc (protein C, inactivator of coagulation factors Va and VIIIa)
- Psmb5 (proteasome 20S subunit beta 5)
- Ren (renin)
- Rhbdd1 (rhomboid domain containing 1)
- Tmprss5 (transmembrane serine protease 5)
- Tpsab1 (tryptase alpha/beta 1)
- Tpsb2 (tryptase beta 2)
- Unc5cl (unc-5 family C-terminal like)

Genes annotated directly: enables, IBA; IEA; ISO (4):
Lonp2, Lactb, Cfap44, Pepd

GO term: peptidase activity
Catalysis of the hydrolysis of a peptide bond. A peptide bond is a covalent bond formed when the carbon atom from the carboxyl group of one amino acid shares electrons with the nitrogen atom from the amino group of a second amino acid.
Identifier: GO:0008233
Synonyms: hydrolase, acting on peptide bonds; peptide hydrolase activity; protease activity
Parent terms: is a hydrolase activity; is a catalytic activity, acting on a protein
Child terms with annotated genes: endopeptidase activity (446); ATP-dependent peptidase activity (9); cysteine-type peptidase activity (182); serine-type peptidase activity (223); metallopeptidase activity (183); exopeptidase activity (97); omega peptidase activity (11); ubiquitin-like protein peptidase activity (116); aspartic-type peptidase activity (28); glutamic-type peptidase activity (1); threonine-type peptidase activity (15)
